# ATP-dependent protein binding

Organism: Bos taurus
Source: Gene Ontology annotations
Aspect: molecular function
Evidence codes: IEA electronic annotation

Binding to a protein or protein complex using energy from ATP hydrolysis.

Genes annotated directly (1):
- DDX39B (DExD-box helicase 39B): enables, IEA

Identifier: GO:0043008
Parent terms: is a protein binding
